Organism: Escherichia coli K-12
Source: Gene Ontology annotations
Aspect: molecular function
Evidence codes: EXP inferred from experiment; IMP mutant phenotype

Genes annotated directly (2):
- mdtN (putative multidrug efflux pump membrane fusion protein): enables, IMP PMID:19429622
- mdtO (putative multidrug efflux pump subunit MdtO): enables, EXP PMID:19429622

GO term: sulfathiazole transmembrane transporter activity
Enables the transfer of sulfathiazole from one side of a membrane to the other. Sulfathiazole is an antibacterial agent of the sulfonamide group.
Identifier: GO:0015546
Synonyms: sulphathiazole transporter activity
Parent terms: is a azole transmembrane transporter activity; is a sulfur compound transmembrane transporter activity
